Organism: Drosophila melanogaster
Source: Alliance of Genome Resources curated wild-type expression

Genes expressed here (6):
- bdl (borderless): (adult stage, immunohistochemistry) PMID:24174674
- DIP-beta (Dpr-interacting protein beta): (pharate adult stage P13, in situ reporter) PMID:26687361
- DIP-gamma (Dpr-interacting protein gamma): (pharate adult stage P15(ii), in situ reporter) PMID:26687361; (pharate adult stage P14, in situ reporter) PMID:26687361; 4 more
- dpr11 (defective proboscis extension response 11): (pharate adult stage P13, in situ reporter) PMID:26687361; (pharate adult stage P8, in situ reporter) PMID:26687361
- ort (ora transientless): (adult stage, in situ reporter) PMID:24507194; (adult stage, in situ reporter) PMID:18957224
- VGlut (Vesicular glutamate transporter): (adult stage, in situ reporter) PMID:18957224

Structure: medulla layer M6
Sixth most lateral layer of the medulla, immediately lateral to the serpentine layer. It lies between the lamina neuron L1's arborization and the serpentine layer (Fischbach and Dittrich, 1989).
Identifier: FBbt:00003755
Synonyms: medulla layer 6; R7 layer; stratum M6
Parent terms: is a medulla layer; part of outer medulla
